GO term: early endosome membrane
Species: Danio rerio
Database: Gene Ontology annotations
Description: The lipid bilayer surrounding an early endosome.
Identifier: GO:0031901
Parent terms: is a endosome membrane; part of early endosome
Child terms with annotated genes: cytoplasmic side of early endosome membrane (1); postsynaptic early endosome membrane (1)
Aspect: cellular component
Evidence codes: IBA biological aspect of ancestor; IEA electronic annotation; ISS sequence or structural similarity

Genes annotated directly (5):
- dop1b (DOP1 leucine zipper like protein B): is active in, IBA
- snx8a (sorting nexin 8a): is active in, IBA
- snx8b (sorting nexin 8b): is active in, IBA
- wdr91 (WD repeat domain 91): is active in, IBA | located in, ISS; IEA
- zfyve28 (zinc finger, FYVE domain containing 28): is active in, IBA | located in, ISS; IEA

Genes annotated directly: located in, IEA (44):
abcb6a, abcb6b, abcc4, appl1, arl8bb, atp13a3, clcn3, clvs2, dagla, ephb1, gga1, gga3a, gga3b, hgs, inpp4aa, inpp4ab, inpp5b, kif16ba, mapkap1, marchf8, napepld, ocrl, pikfyve, pld3, plekhf2,
plpp2a, rab14l, rab5aa, sh3gl1a, sh3gl1b, slc15a4, slc31a1, snx13, snx16, snx1a, snx27a, sorcs2, sorl1, stam2, stx12, stx12l, stx7l, tpcn1, washc2c

Genes annotated directly: located in, ISS; IEA (16):
arl8ba, cftr, lamp5, litaf, mmgt1, mtmr2, pi4k2b, rab4a, rab4b, slc39a14, snx30, tmem163a, tmem163b, vps41, washc1, wdr81

Genes annotated directly: is active in, IBA | located in, IEA (7):
marchf1 snx20 ldlrad4b ldlrad4a zfyve9a zfyve16 zfyve9b

Further genes annotated to more specific terms (1):
- gripap1 (GRIP1 associated protein 1)
